# centriolar satellite

Organism: Homo sapiens
Source: Harmonizome dataset COMPARTMENTS Text-mining Protein Localization Evidence Scores
Set type: cellular component
Association: protein-cellular component associations from automated text-mining of biomedical literature
Measurement: association by text-mining

A small (70-100 nm) cytoplasmic granule that contains a number of centrosomal proteins; centriolar satellites traffic toward microtubule minus ends and are enriched near the centrosome. (Gene Ontology, GO_0034451)

Genes (50):
BBS4, CEP290, CEP131, OFD1, PCM1, SSX2IP, CCDC14, KIAA0753, CCDC13, DEUP1, CEP72, CEP43, CEP89, PCNT, SCLT1, CEP83, C2CD3, KIAA0586, RAB8A, SDCCAG8, CEP120, CEP63, FBF1, BBS5, ARL6,
CNTLN, TTBK2, TTC8, IFT52, CEP164, CEP192, PLK4, CEP152, CDK5RAP2, CPAP, DCTN1, ATG3, SSTR3, CCNB2, IFT88, CETN2, BBS2, NIN, NEK2, FLOT1, DCTN2, PKD2, MIB1, PKD1, FGFR1
